# BL2595 (PIAS2)

Organism: Homo sapiens
Source: Harmonizome dataset NURSA Protein Complexes
Set type: protein complex
Association: protein-protein complex associations by identification of protein in complex recovered using IP-MS
Measurement: protein complex by immuno-precipitation followed by mass spectrometry

Genes (78):
- ACTG1 (actin gamma 1)
- ACTG2 (actin gamma 2, smooth muscle)
- ARHGEF2 (Rho/Rac guanine nucleotide exchange factor 2)
- CDC5L (cell division cycle 5 like)
- CIT (citron rho-interacting serine/threonine kinase)
- COPG1 (coat protein complex I subunit gamma 1)
- CSTF1 (cleavage stimulation factor subunit 1)
- DCD (dermcidin)
- DDX21 (DExD-box helicase 21)
- DNHD1 (dynein heavy chain domain 1)
- DNM2 (dynamin 2)
- DNM3 (dynamin 3)
- EEF1A1 (eukaryotic translation elongation factor 1 alpha 1)
- EEF1A2 (eukaryotic translation elongation factor 1 alpha 2)
- EEF1G (eukaryotic translation elongation factor 1 gamma)
- EPRS1 (glutamyl-prolyl-tRNA synthetase 1)
- EXOSC6 (exosome component 6)
- FLNA (filamin A)
- GABRA4 (gamma-aminobutyric acid type A receptor subunit alpha4)
- GOLGA4 (golgin A4)
- GTF2I (general transcription factor IIi)
- HNRNPU (heterogeneous nuclear ribonucleoprotein U)
- HSPA1B (heat shock protein family A (Hsp70) member 1B)
- HSPA1L (heat shock protein family A (Hsp70) member 1 like)
- HSPA2 (heat shock protein family A (Hsp70) member 2)
- HSPA5 (heat shock protein family A (Hsp70) member 5)
- HSPA6 (heat shock protein family A (Hsp70) member 6)
- HSPA8 (heat shock protein family A (Hsp70) member 8)
- INSRR (insulin receptor related receptor)
- ITGA8 (integrin subunit alpha 8)
- KDM1A (lysine demethylase 1A)
- KHDRBS1 (KH RNA binding domain containing, signal transduction associated 1)
- KIFC1 (kinesin family member C1)
- LMNA (lamin A/C)
- LYZ (lysozyme)
- MAD1L1 (mitotic arrest deficient 1 like 1)
- MATR3 (matrin 3)
- MKI67 (marker of proliferation Ki-67)
- MTCL1 (microtubule crosslinking factor 1)
- MYH9 (myosin heavy chain 9)
- MYL11 (myosin light chain 11)
- NOL11 (nucleolar protein 11)
- NUMA1 (nuclear mitotic apparatus protein 1)
- PARP1 (poly(ADP-ribose) polymerase 1)
- PCBP1 (poly(rC) binding protein 1)
- PCBP2 (poly(rC) binding protein 2)
- PCDHAC2 (protocadherin alpha subfamily C, 2)
- PGBD5 (piggyBac transposable element derived 5)
- PIAS1 (protein inhibitor of activated STAT 1)
- PIAS2 (protein inhibitor of activated STAT 2)
- PRKDC (protein kinase, DNA-activated, catalytic subunit)
- RPH3AL (rabphilin 3A like (without C2 domains))
- RPL10A (ribosomal protein L10a)
- RPL11 (ribosomal protein L11)
- RPL13 (ribosomal protein L13)
- RPL7 (ribosomal protein L7)
- RPLP0 (ribosomal protein lateral stalk subunit P0)
- RPS3 (ribosomal protein S3)
- RPS4X (ribosomal protein S4 X-linked)
- RUVBL1 (RuvB like AAA ATPase 1)
- RUVBL2 (RuvB like AAA ATPase 2)
- SEMA3F (semaphorin 3F)
- SEPTIN2 (septin 2)
- SEPTIN9 (septin 9)
- SMARCC1 (SWI/SNF related BAF chromatin remodeling complex subunit C1)
- SQSTM1 (sequestosome 1)
- SRP14 (signal recognition particle 14)
- TK1 (thymidine kinase 1)
- TOP2A (DNA topoisomerase II alpha)
- TOP2B (DNA topoisomerase II beta)
- TUBA1C (tubulin alpha 1c)
- TUBA3E (tubulin alpha 3e)
- TUBB (tubulin beta class I)
- TUBB2A (tubulin beta 2A class IIa)
- TUBB4B (tubulin beta 4B class IVb)
- TUBB6 (tubulin beta 6 class V)
- VASP (vasodilator stimulated phosphoprotein)
- VIM (vimentin)
